choroid plexus (part 5 of 5)
Mus musculus, Alliance of Genome Resources curated wild-type expression

Identifier: EMAPA:32741
Parent terms: part of brain; part of brain ventricle and choroid plexus
Child terms with annotated genes: lateral ventricle choroid plexus (326); 3rd ventricle choroid plexus (15); 4th ventricle choroid plexus (333); choroid plexus epithelium (29); choroid plexus stroma (11)
Aspect: anatomical structure

Genes expressed here, continued:
- Pde8b: (TS22, RNA in situ) PMID:14681479
- Slc16a4: (TS23, RNA in situ) PMID:21267068
- Cnr2 (cannabinoid receptor 2): (TS28, RNA in situ) PMID:16602821
- Srsf1: (TS28, RNA in situ) PMID:16602821
- Adgrl1: (TS28, RNA in situ) PMID:16602821
- Msi2: (TS28, RNA in situ) PMID:16602821
- Casp6: (TS28, RNA in situ) PMID:16602821
- Htr5a: (TS28, RNA in situ) PMID:16602821
- Stx3: (TS28, RNA in situ) PMID:16602821
- Dvl1: (TS28, RNA in situ) PMID:16602821
- Bmp1: (TS28, RNA in situ) PMID:16602821
- Limd2: (TS28, RNA in situ) PMID:16602821
- Fuca2 (fucosidase, alpha-L- 2, plasma): (TS22, RNA in situ) PMID:14681479
- Kmt2d: (TS21, RNA in situ) PMID:31228576
- Cfap410: (TS22, RNA in situ) PMID:12466854; (TS22, RNA in situ) PMID:14681479
- Pitpnm2: (TS28, RNA in situ) PMID:16602821
- Acp1: (TS28, RNA in situ) PMID:16602821
- Acot7: (TS28, RNA in situ) PMID:16602821
- Fmo3: (TS28, RNA in situ) PMID:16602821
- Gm4129: (TS28, RNA in situ) PMID:16602821
- Plcb4: (TS22, RNA in situ) PMID:14681479
- Ppp1r9b (protein phosphatase 1, regulatory subunit 9B): (TS28, RNA in situ) PMID:16602821
- Cerk: (TS22, RNA in situ) PMID:14681479
- Pparg: (TS22, RNA in situ) PMID:14681479
- Mars1: (TS22, RNA in situ) PMID:14681479
- Plcb3: (TS22, RNA in situ) PMID:14681479
- Defb11: (TS28, RNA in situ) PMID:16602821
- Gtf2ird1: (TS23, knock-in reporter) PMID:17239664; (TS26, knock-in reporter) PMID:17239664; 1 more
- Vwa2: (TS22, immunohistochemistry) PMID:14506275
- Yap1: (TS24, immunohistochemistry) PMID:31586559; (TS23, immunohistochemistry) PMID:31586559; 4 more
- Dgkq (diacylglycerol kinase, theta): (TS28, RNA in situ) PMID:16602821
- Hspa12a: (TS28, RNA in situ) PMID:16602821
- Mndal: (TS28, RNA in situ) PMID:16602821
- Cxcl5: (TS28, RNA in situ) PMID:16602821
- B4galt6: (TS22, RNA in situ) PMID:14681479
- Pde9a: (TS22, RNA in situ) PMID:14681479
- Ppp4r1: (TS28, RNA in situ) PMID:16602821
- Efcab12: (TS23, RNA in situ) PMID:21267068
- Cab39l: (TS28, RNA in situ) PMID:16602821
- Hgh1: (TS28, RNA in situ) PMID:16602821
- Best1: (TS22, immunohistochemistry) PMID:23437266
- Wnt3a: (TS28, RNA in situ) PMID:16602821
- Abcb1a (ATP-binding cassette, sub-family B member 1A): (TS28, RNA in situ) PMID:16602821
- Hoxa9: (TS28, RNA in situ) PMID:16602821
- Foxa2: (TS28, RNA in situ) PMID:16602821
- C130051G18Rik (RIKEN cDNA C130051G18 gene): (TS28, RNA in situ) PMID:16602821
- Abhd2: (TS22, RNA in situ) PMID:34321999
- Slc67a1: (TS22, RNA in situ) PMID:14681479
- Mid2: (TS22, RNA in situ) PMID:14681479
- Serf1: (TS28, RNA in situ) PMID:16602821
- Stxbp2: (TS23, RNA in situ) PMID:21267068
- Gsto2: (TS22, RNA in situ) PMID:14681479
- Flrt2: (TS28, RNA in situ) PMID:16602821
- Cdc6: (TS28, RNA in situ) PMID:16602821
- Enc1: (TS28, RNA in situ) PMID:16602821; (TS22, RNA in situ) PMID:14681479
- Bcl10: (TS28, RNA in situ) PMID:16602821
- Btf3l4 (basic transcription factor 3-like 4): (TS22, RNA in situ) PMID:14681479
- Eef1a2: (TS28, RNA in situ) PMID:16602821
- Olig1: (TS28, RNA in situ) PMID:16602821
- Ech1: (TS22, RNA in situ) PMID:14681479
- Ptprm: (TS22, RNA in situ) PMID:14681479; (TS22, RNA in situ) PMID:9510027; 1 more
- Mbd3: (TS28, RNA in situ) PMID:16602821
- Ulk2: (TS22, RNA in situ) PMID:14681479
- Arl4c: (TS28, RNA in situ) PMID:16602821
- Slc6a4: (TS28, RNA in situ) PMID:16602821
- Sgms2: (TS22, RNA in situ) PMID:14681479
- Ube3c: (TS22, RNA in situ) PMID:14681479
- Chrm2: (TS28, RNA in situ) PMID:16602821
- Atp6ap2: (TS22, RNA in situ) PMID:34321999
- Rrm2: (TS22, RNA in situ) PMID:14681479
- Kif15: (TS22, RNA in situ) PMID:14681479
- Slc27a1: (TS22, RNA in situ) PMID:14681479; (TS23, RNA in situ) PMID:21267068
- Bin1: (TS28, RNA in situ) PMID:16602821
- Csrp2: (TS28, RNA in situ) PMID:11748300
- Plpp1: (TS22, RNA in situ) PMID:14681479
- Apoe: (TS28, RNA in situ) PMID:16602821; (TS22, RNA in situ) PMID:34321999; 1 more
- Trp53inp1: (TS22, RNA in situ) PMID:14681479
- Asrgl1: (TS22, RNA in situ) PMID:14681479
- Ptgds: (TS22, RNA in situ) PMID:14681479; (TS22, RNA in situ) PMID:17626619; 1 more
- Mtmr2: (TS28, knock-in reporter)
- Pdpn: (TS28, RNA in situ) PMID:16602821; (TS22, immunohistochemistry) PMID:25908104
- Fes: (TS28, RNA in situ) PMID:16602821
- Brd7: (TS28, RNA in situ) PMID:16602821
- Prrx1: (TS22, RNA in situ) PMID:14681479
- Pacsin3: (TS28, RNA in situ) PMID:16602821
- Col3a1: (TS28, RNA in situ) PMID:16602821
- Mycn: (TS28, RNA in situ) PMID:16602821
- Bicd2: (TS28, RNA in situ) PMID:16602821
- Nkd2: (TS28, RNA in situ) PMID:16602821
- Pde11a: (TS28, immunohistochemistry) PMID:33127481; (TS23, immunohistochemistry) PMID:33127481; 2 more
- Csnk2a2: (TS22, RNA in situ) PMID:14681479
- Agpat5: (TS22, RNA in situ) PMID:14681479
- Plxna3 (plexin A3): (TS22, RNA in situ) PMID:15661641; (TS28, RNA in situ) PMID:16602821
- Dmbx1: (TS28, RNA in situ) PMID:16602821
- Grm8: (TS28, RNA in situ) PMID:16602821
- Becn1 (beclin 1, autophagy related): (TS28, RNA in situ) PMID:16602821
- Prmt3: (TS28, RNA in situ) PMID:16602821
- Rbm4: (TS22, RNA in situ) PMID:14681479
- Enah: (TS28, RNA in situ) PMID:16602821
- Gsx1: (TS22, RNA in situ) PMID:14681479
- E2f2: (TS21, RNA in situ) PMID:9376316; (TS26, RNA in situ) PMID:9376316
- Drg1: (TS22, RNA in situ) PMID:14681479
- Ganab: (TS22, RNA in situ) PMID:14681479
- Golga4 (golgin A4): (TS22, RNA in situ) PMID:14681479
- Spock3: (TS28, RNA in situ) PMID:16602821
- Slc7a10: (TS23, RNA in situ) PMID:21267068
- Artn: (TS28, RNA in situ) PMID:16602821
- Ceacam14 (CEA cell adhesion molecule 14): (TS28, RNA in situ) PMID:16602821
- Sct: (TS24, immunohistochemistry) PMID:15661652; (TS20, immunohistochemistry) PMID:15661652; 4 more
- Polr2l: (TS22, RNA in situ) PMID:14681479
- Abhd5: (TS28, RNA in situ) PMID:16602821
- Nkx2-4: (TS22, RNA in situ) PMID:14681479
- Ehhadh: (TS28, RNA in situ) PMID:16602821
- Id3: (TS22, RNA in situ) PMID:8989524
- Glycam1: (TS28, RNA in situ) PMID:16602821
- Atp6v1e1: (TS22, RNA in situ) PMID:14681479
- Pold1: (TS22, RNA in situ) PMID:14681479
- Naip5: (TS28, RNA in situ) PMID:16602821
- Pcca: (TS22, RNA in situ) PMID:14681479
- Ctso: (TS23, RNA in situ) PMID:21267068
- Ifi44: (TS28, RNA in situ) PMID:16602821
- Prr12 (proline rich 12): (TS28, RNA in situ) PMID:16602821
- Plcl2: (TS22, RNA in situ) PMID:14681479
- Grk2: (TS28, RNA in situ) PMID:16602821
- Ptprz1: (TS28, RNA in situ) PMID:16602821
- Nlrp3: (TS28, RNA in situ) PMID:16602821
- Pgam1: (TS22, RNA in situ) PMID:14681479
- Hnrnpab: (TS28, RNA in situ) PMID:16602821
- Ryk: (TS22, RNA in situ) PMID:14681479
- Ulk1: (TS28, RNA in situ) PMID:16602821
- Lamb3: (TS24, immunohistochemistry) PMID:8081888; (TS28, immunohistochemistry) PMID:8081888; 3 more
- Map3k5 (mitogen-activated protein kinase kinase kinase 5): (TS28, RNA in situ) PMID:16602821; (TS22, RNA in situ) PMID:14681479
- Abca1: (TS22, RNA in situ) PMID:14681479; (TS21, RNA in situ) PMID:8617198
- Vdac2 (voltage-dependent anion channel 2): (TS22, RNA in situ) PMID:14681479
- Aco1 (aconitase 1): (TS22, RNA in situ) PMID:14681479
- Pld3: (TS22, RNA in situ) PMID:14681479
- Il11ra1: (TS22, RNA in situ) PMID:34321999
- Igfbp2: (TS28, RNA in situ) PMID:16602821
- Adora2a: (TS28, RNA in situ) PMID:16602821
- Or2y7: (TS28, RNA in situ) PMID:16602821
- Bcl6: (TS28, RNA in situ) PMID:16602821
- Ube3a: (TS28, RNA in situ) PMID:16602821
- S1pr1: (TS28, RNA in situ) PMID:16602821
- Ipo8: (TS28, RNA in situ) PMID:16602821
- Gpi1: (TS22, RNA in situ) PMID:14681479
- Pou5f1: (TS28, RNA in situ) PMID:16602821
- Pitx1: (TS22, RNA in situ) PMID:14681479
- Elavl2 (ELAV like RNA binding protein 2): (TS28, RNA in situ) PMID:16602821
- Sgk1: (TS22, RNA in situ) PMID:34321999; (TS24, RNA in situ) PMID:11335130; 1 more
- Grm4: (TS28, RNA in situ) PMID:16602821
- Ackr3: (TS28, RNA in situ) PMID:16602821
- Aurkaip1: (TS22, RNA in situ) PMID:14681479
- Abcb7: (TS28, RNA in situ) PMID:16602821
- Trp53: (TS28, RNA in situ) PMID:16602821
- Urb1: (TS22, RNA in situ) PMID:12466854
- Sirpa: (TS28, RNA in situ) PMID:16602821
- Tec: (TS22, RNA in situ) PMID:9419413; (TS28, RNA in situ) PMID:16602821
- Slc38a7: (TS22, RNA in situ) PMID:14681479
- Lrrn3: (TS28, RNA in situ) PMID:16602821
- C130023C23Rik: (TS28, RNA in situ) PMID:16602821
- Zfp207: (TS28, RNA in situ) PMID:16602821
- Jag1: (TS28, RNA in situ) PMID:16602821
- Nectin3: (TS28, RNA in situ) PMID:16602821
- Ppox: (TS22, RNA in situ) PMID:14681479
- Cd2ap: (TS23, immunohistochemistry) PMID:18177421; (TS25, immunohistochemistry) PMID:18177421
- Astn1: (TS28, RNA in situ) PMID:16602821
- Rbm47: (TS23, RNA in situ) PMID:21267068; (TS21, RNA in situ) PMID:16033648
- Akap9: (TS28, RNA in situ) PMID:16602821
- Met: (TS28, RNA in situ) PMID:16602821
- Rfx2 (regulatory factor X, 2 (influences HLA class II expression)): (TS22, RNA in situ) PMID:14681479
- Lpar2: (TS28, RNA in situ) PMID:16602821
- Bach1: (TS22, RNA in situ) PMID:14681479
- Dock7: (TS28, RNA in situ) PMID:16602821
- Fmr1: (TS28, RNA in situ) PMID:16602821
- Zfp704: (TS28, RNA in situ) PMID:16602821
- Dars1: (TS22, RNA in situ) PMID:14681479
- Pih1d2: (TS23, RNA in situ) PMID:21267068
- Optn: (TS22, RNA in situ) PMID:17953485; (TS22, RNA in situ) PMID:14681479
- Gars1: (TS22, RNA in situ) PMID:14681479
- Lrrc47: (TS28, RNA in situ) PMID:16602821
- Pttg1ip: (TS22, RNA in situ) PMID:12466854; (TS22, RNA in situ) PMID:34321999; 1 more
- Macf1: (TS28, RNA in situ) PMID:16602821
- Adra2b: (TS28, RNA in situ) PMID:16602821
- Guca1a: (TS28, RNA in situ) PMID:16602821
- F3: (TS21, immunohistochemistry) PMID:8686734; (TS22, immunohistochemistry) PMID:8686734
- Tle1: (TS22, immunohistochemistry) PMID:9572356; (TS22, RNA in situ) PMID:14681479
- E2f8: (TS28, RNA in situ) PMID:16602821
- Myc: (TS28, RNA in situ) PMID:16602821
- Phc1: (TS22, RNA in situ) PMID:14681479
- Tbata: (TS28, RNA in situ) PMID:16602821
- Wnt11: (TS22, RNA in situ) PMID:14681479
- Nsfl1c: (TS28, RNA in situ) PMID:16602821
- Lmx1a: (TS21, knock-in reporter) PMID:21440093; (TS22, RNA in situ) PMID:12351192; 5 more
- Urod: (TS22, RNA in situ) PMID:14681479
- Rps6ka1: (TS28, RNA in situ) PMID:16602821
- Ctsk: (TS28, RNA in situ) PMID:16602821
- Zfp568: (TS28, RNA in situ) PMID:16602821
- Zmynd15: (TS28, RNA in situ) PMID:16602821
- Zfpm1: (TS22, RNA in situ) PMID:14681479
- 4833439L19Rik: (TS28, RNA in situ) PMID:16602821
- Rcor2: (TS28, RNA in situ) PMID:16602821
- Syngr3: (TS28, RNA in situ) PMID:16602821
- Slc5a3: (TS22, RNA in situ) PMID:12466854; (TS22, RNA in situ) PMID:14681479; 3 more
- Stra6: (TS28, RNA in situ) PMID:9203140; (TS28, RNA in situ) PMID:16602821; 2 more
- Arvcf: (TS28, RNA in situ) PMID:16602821
- Smpd2: (TS22, RNA in situ) PMID:14681479
- Clcn1: (TS28, RNA in situ) PMID:16602821
- Krt19: (TS28, RNA in situ) PMID:16602821
- Dgkb (diacylglycerol kinase, beta): (TS28, RNA in situ) PMID:16602821
- Nova1: (TS28, RNA in situ) PMID:16602821
- Srd5a3: (TS23, knock-in reporter) PMID:20637498
- Clic6: (TS22, RNA in situ) PMID:12466854
- Farp2: (TS28, RNA in situ) PMID:16602821
- Tle4: (TS22, immunohistochemistry) PMID:9572356
- Uso1: (TS28, RNA in situ) PMID:16602821
- Prdx1 (peroxiredoxin 1): (TS22, RNA in situ) PMID:14681479
- Prkcz: (TS20, RNA in situ) PMID:16931174; (TS28, RNA in situ) PMID:16602821; 3 more
- Hddc3: (TS28, RNA in situ) PMID:16602821
- Sgms1: (TS22, RNA in situ) PMID:14681479; (TS23, RNA in situ) PMID:21267068
- Dedd (death effector domain-containing): (TS28, RNA in situ) PMID:16602821
- Cdh22: (TS28, RNA in situ) PMID:16602821
- Sema5a: (TS28, RNA in situ) PMID:16602821; (TS28, knock-in reporter)
- Slc30a10: (TS28, RNA in situ) PMID:16602821
- Foxa3: (TS28, RNA in situ) PMID:16602821
- Crb3: (TS28, RNA in situ) PMID:16602821
- Kars1: (TS22, RNA in situ) PMID:14681479
- Esrrg: (TS28, knock-in reporter)
- Leng8 (leukocyte receptor cluster (LRC) member 8): (TS28, RNA in situ) PMID:16602821
- Eif4e3: (TS28, RNA in situ) PMID:16602821
- Cacna2d2: (TS28, RNA in situ) PMID:16602821
- Pcp4: (TS28, RNA in situ) PMID:16602821; (TS22, RNA in situ) PMID:14681479
- Wnk1: (TS28, RNA in situ) PMID:23451271; (TS28, RNA in situ) PMID:16602821; 1 more
- Anpep: (TS22, RNA in situ) PMID:14681479
- Npr3: (TS20, RNA in situ) PMID:15196958; (TS20, RNA in situ) PMID:31351040; 2 more
- Atg16l1 (autophagy related 16 like 1): (TS28, RNA in situ) PMID:16602821
- Fgfr2: (TS28, RNA in situ) PMID:16602821; (TS22, RNA in situ) PMID:1667382; 6 more
- Ube4b: (TS22, RNA in situ) PMID:14681479
- Ppm1n: (TS28, RNA in situ) PMID:16602821
- Gmppb: (TS22, RNA in situ) PMID:14681479
- Myo1b: (TS28, RNA in situ) PMID:16602821
- Blvrb: (TS22, RNA in situ) PMID:14681479
- Hdac1: (TS28, RNA in situ) PMID:16602821
- Usp27x: (TS28, RNA in situ) PMID:16602821
- Homer2: (TS22, immunohistochemistry) PMID:32070057
- Paxbp1: (TS22, RNA in situ) PMID:14681479; (TS22, RNA in situ) PMID:12466854
- Got2: (TS22, RNA in situ) PMID:14681479
- Igsf8: (TS23, RNA in situ) PMID:12595239
- Fh1: (TS22, RNA in situ) PMID:14681479
- Bicc1: (TS28, RNA in situ) PMID:16602821
- St8sia2: (TS28, RNA in situ) PMID:16602821
- Mdh1: (TS22, RNA in situ) PMID:14681479
- Mtmr1: (TS28, knock-in reporter); (TS22, RNA in situ) PMID:14681479
- Epha7: (TS28, RNA in situ) PMID:16602821; (TS22, RNA in situ) PMID:14681479
- Tmem107: (TS22, RNA in situ) PMID:34321999; (TS23, RNA in situ) PMID:21267068
- Etf1: (TS28, RNA in situ) PMID:16602821
- Idh1: (TS22, RNA in situ) PMID:14681479
- Scrt2: (TS28, RNA in situ) PMID:16602821
- Tsc22d1: (TS22, RNA in situ) PMID:14681479
- Acvr2b: (TS28, RNA in situ) PMID:16602821
- Cxcr5: (TS28, RNA in situ) PMID:16602821
- Ntrk3: (TS28, RNA in situ) PMID:16602821
- Gbp2: (TS22, RNA in situ) PMID:14681479
- Tcf7: (TS22, RNA in situ) PMID:14681479; (TS21, RNA in situ) PMID:8223271
- Trim9: (TS28, RNA in situ) PMID:16602821
- Pgk1 (phosphoglycerate kinase 1): (TS22, RNA in situ) PMID:14681479
- Agpat4 (1-acylglycerol-3-phosphate O-acyltransferase 4): (TS22, RNA in situ) PMID:14681479
- Mrps16: (TS28, RNA in situ) PMID:16602821
- Avpr1a: (TS28, RNA in situ) PMID:16602821
- Tnrc6a (trinucleotide repeat containing 6a): (TS22, RNA in situ) PMID:14681479
- Ceacam1 (CEA cell adhesion molecule 1): (TS28, RNA in situ) PMID:16602821
- Eif3c: (TS28, RNA in situ) PMID:16602821
- Umad1: (TS28, RNA in situ) PMID:16602821
- Wnt1: (TS28, RNA in situ) PMID:16602821
- Morc3: (TS22, RNA in situ) PMID:12466854
- Etfdh: (TS22, RNA in situ) PMID:14681479
- Pacrg: (TS23, RNA in situ) PMID:21267068
- Fbln5: (TS22, RNA in situ) PMID:34321999; (TS28, RNA in situ) PMID:16602821
- Glce: (TS28, RNA in situ) PMID:16602821
- Ppm1e: (TS28, RNA in situ) PMID:16602821
- Dnajb9: (TS22, RNA in situ) PMID:14681479
- Cnn2: (TS28, RNA in situ) PMID:16602821
- Foxp4: (TS28, RNA in situ) PMID:16602821
- Map3k7: (TS21, immunohistochemistry) PMID:12711537
- Bmi1: (TS28, RNA in situ) PMID:16602821
- Dcdc5: (TS22, RNA in situ) PMID:16869982
- Bok: (TS28, RNA in situ) PMID:16602821
- Gja1: (TS22, RNA in situ) PMID:14681479
- Stx4a: (TS28, RNA in situ) PMID:16602821
- Krt18: (TS28, RNA in situ) PMID:16602821; (TS22, RNA in situ) PMID:34321999
- Bace1: (TS28, RNA in situ) PMID:11032903
- Nras: (TS28, RNA in situ) PMID:16602821
- Rogdi: (TS28, RNA in situ) PMID:16602821
- Rora: (TS28, RNA in situ) PMID:16602821
- Fstl5: (TS28, RNA in situ) PMID:16602821
- Mfng: (TS22, RNA in situ) PMID:14681479
- Pax6: (TS22, RNA in situ) PMID:14681479; (TS22, RNA in situ) PMID:17953485
- Slc12a2: (TS28, RNA in situ) PMID:11287208; (TS20, RNA in situ) PMID:11287208; 5 more
- Fars2: (TS22, RNA in situ) PMID:14681479
- Thbs1: (TS22, RNA in situ) PMID:34321999; (TS24, RNA in situ) PMID:8400410; 1 more
- Cyp4f13: (TS22, RNA in situ) PMID:14681479
- Bmp15 (bone morphogenetic protein 15): (TS28, RNA in situ) PMID:16602821
- Chrnb2: (TS28, RNA in situ) PMID:16602821; (TS22, RNA in situ) PMID:14681479
- Cpt2: (TS28, RNA in situ) PMID:16602821; (TS22, RNA in situ) PMID:14681479
- Amigo1: (TS28, RNA in situ) PMID:16602821
- Nfil3: (TS28, RNA in situ) PMID:16602821
- Ppfibp1: (TS28, RNA in situ) PMID:16602821
- Mdk: (TS28, RNA in situ) PMID:16602821; (TS22, RNA in situ) PMID:14681479; 1 more
- Bpnt2: (TS26, knock-in reporter) PMID:18695242
- Cldn1: (TS28, RNA in situ) PMID:16602821; (TS23, RNA in situ) PMID:21267068; 1 more
- Irx2: (TS22, RNA in situ) PMID:14681479
- Acad9 (acyl-Coenzyme A dehydrogenase family, member 9): (TS22, RNA in situ) PMID:14681479
- Cdkn2c: (TS28, RNA in situ) PMID:16602821
- Intu: (TS28, RNA in situ) PMID:16602821
- Ugt1a1: (TS23, RNA in situ) PMID:21267068; (TS22, RNA in situ) PMID:14681479
- Tcf4: (TS22, RNA in situ) PMID:14681479
- Mmp15: (TS22, RNA in situ) PMID:14681479
- Aldoc: (TS28, RNA in situ) PMID:16602821
- Cldn14: (TS22, RNA in situ) PMID:12466854
- Pnp: (TS22, RNA in situ) PMID:14681479
- Gnai2: (TS22, RNA in situ) PMID:14681479
- Dcc: (TS28, RNA in situ) PMID:16602821
- Satb1: (TS22, RNA in situ) PMID:14681479
- Dguok: (TS28, RNA in situ) PMID:16602821
- Nid2: (TS22, RNA in situ) PMID:12243745
- Hk2: (TS22, RNA in situ) PMID:14681479
- Elf2: (TS28, RNA in situ) PMID:16602821
- Sdcbp: (TS28, RNA in situ) PMID:16602821
- Pttg1: (TS28, RNA in situ) PMID:16602821
- Luc7l3 (LUC7-like 3 (S. cerevisiae)): (TS28, RNA in situ) PMID:16602821
- Wdr46: (TS28, RNA in situ) PMID:16602821
- Pcx: (TS22, RNA in situ) PMID:14681479
- Rorb: (TS28, RNA in situ) PMID:16602821
- Lynx1: (TS28, RNA in situ) PMID:16602821; (TS22, RNA in situ) PMID:14681479
- Marveld3: (TS23, RNA in situ) PMID:21267068
- Rbm11: (TS22, RNA in situ) PMID:14681479
- Asic2 (acid-sensing ion channel 2): (TS28, RNA in situ) PMID:9037075
- Trim24: (TS28, RNA in situ) PMID:10525195
- Rcan1: (TS22, RNA in situ) PMID:14681479
- Ocln: (TS22, RNA in situ) PMID:14681479; (TS22, RNA in situ) PMID:34321999; 1 more
- Krtap11-1: (TS22, RNA in situ) PMID:12466854
- Manf (mesencephalic astrocyte-derived neurotrophic factor): (TS28, immunohistochemistry) PMID:18718866; (TS28, RNA in situ) PMID:18718866; 2 more
- Rps25: (TS28, RNA in situ) PMID:16602821
- Thbs2: (TS22, RNA in situ) PMID:34321999
- Pex14: (TS22, RNA in situ) PMID:14681479
- Habp4: (TS28, RNA in situ) PMID:16602821
- Cln3: (TS28, RNA in situ) PMID:16602821
- Nnat: (TS28, RNA in situ) PMID:16602821
- Cd200r1: (TS28, RNA in situ) PMID:16602821
- Ca2: (TS23, RNA in situ) PMID:21267068; (TS22, RNA in situ) PMID:17626619; 2 more
- Slc35h1: (TS28, RNA in situ) PMID:16602821
- Me1: (TS22, RNA in situ) PMID:14681479
- Lpar5: (TS20, RNA in situ) PMID:18924241
- Bdh1: (TS22, RNA in situ) PMID:14681479
- Ca15: (TS22, RNA in situ) PMID:14681479
- Gli1: (TS20, RNA in situ) PMID:8150204; (TS22, RNA in situ) PMID:8150204
- Scg2: (TS28, RNA in situ) PMID:16602821
- Adcy9: (TS22, RNA in situ) PMID:14681479
- Cox7b: (TS22, RNA in situ) PMID:14681479
- Bnip3: (TS28, RNA in situ) PMID:16602821
- Mcm3ap: (TS22, RNA in situ) PMID:12466854
- Nckap5l: (TS28, RNA in situ) PMID:16602821
- Ubn2: (TS28, RNA in situ) PMID:16602821
- Gli2: (TS28, RNA in situ) PMID:16602821
- Smarca1: (TS27, RNA in situ) PMID:11359880; (TS28, RNA in situ) PMID:16602821; 1 more
- Aldh6a1: (TS28, RNA in situ) PMID:16602821
- Ccdc163: (TS28, RNA in situ) PMID:16602821
- Cckbr: (TS28, RNA in situ) PMID:16602821
- Clmn: (TS23, RNA in situ) PMID:21267068
- Cox6c: (TS22, RNA in situ) PMID:14681479
- Gak: (TS28, RNA in situ) PMID:16602821
- Fam171b: (TS28, RNA in situ) PMID:16602821
- Pdpk1: (TS28, RNA in situ) PMID:16602821
- Cds2 (CDP-diacylglycerol synthase 2): (TS28, RNA in situ) PMID:16602821
- Htr2b: (TS28, RNA in situ) PMID:16602821
- Pdha1: (TS22, RNA in situ) PMID:14681479
- Flt3l: (TS28, RNA in situ) PMID:16602821
- Rps27: (TS28, RNA in situ) PMID:16602821
- Dkk2: (TS27, RNA in situ) PMID:15527894
- Cxxc1: (TS28, RNA in situ) PMID:16602821
- Sstr4: (TS28, RNA in situ) PMID:16602821
- Lrpap1: (TS23, RNA in situ) PMID:7514554; (TS28, RNA in situ) PMID:16602821
- Gmppa: (TS28, RNA in situ) PMID:16602821
- Ccn1: (TS22, RNA in situ) PMID:14681479
- Stxbp3: (TS22, RNA in situ) PMID:34321999
- Dll4 (delta like canonical Notch ligand 4): (TS28, RNA in situ) PMID:10837024
- Kctd13: (TS28, RNA in situ) PMID:16602821
- En1: (TS28, RNA in situ) PMID:16602821
- Cflar: (TS22, RNA in situ) PMID:34321999; (TS28, RNA in situ) PMID:16602821
- Tmod3: (TS22, RNA in situ) PMID:14681479
- Itga9: (TS25, immunohistochemistry) PMID:8601035; (TS24, immunohistochemistry) PMID:8601035; 2 more
- Gpm6b (glycoprotein m6b): (TS23, immunohistochemistry) PMID:1286213; (TS22, immunohistochemistry) PMID:1286213; 3 more
- Ca9: (TS20, immunohistochemistry) PMID:16719910
- Tesk2: (TS22, RNA in situ) PMID:14681479
- Efhc1 (EF-hand domain (C-terminal) containing 1): (TS22, immunohistochemistry) PMID:18164683
- Cfap206: (TS28, RNA in situ) PMID:32376681
- Cemip: (TS28, RNA in situ) PMID:16602821
- Cck: (TS28, RNA in situ) PMID:16602821
- Prps1 (phosphoribosyl pyrophosphate synthetase 1): (TS28, RNA in situ) PMID:16602821
- Lrrc4: (TS28, RNA in situ) PMID:16602821
- Neo1: (TS22, RNA in situ) PMID:14681479
- Dpyd: (TS22, RNA in situ) PMID:14681479
- Cbln1: (TS28, RNA in situ) PMID:16602821
- Ptf1a: (TS28, RNA in situ) PMID:16602821
- Ywhah: (TS28, RNA in situ) PMID:16602821; (TS22, RNA in situ) PMID:14681479
- Ldb1: (TS28, RNA in situ) PMID:16602821
- Oosp2: (TS28, RNA in situ) PMID:16602821
- Chn2: (TS28, RNA in situ) PMID:16602821
- Tmtc3: (TS20, knock-in reporter) PMID:21956870
- Fer: (TS28, RNA in situ) PMID:16602821
- Ncor1: (TS28, RNA in situ) PMID:16602821
- Astn2: (TS28, RNA in situ) PMID:16602821
- Ttr: (TS25, RNA in situ) PMID:3690669; (TS22, RNA in situ) PMID:34321999; 9 more
- Tkt: (TS22, RNA in situ) PMID:14681479
- Nedd4l: (TS28, RNA in situ) PMID:16602821
- Strn: (TS28, RNA in situ) PMID:16602821
- Aldh4a1: (TS22, RNA in situ) PMID:14681479
- Slc4a10: (TS26, RNA in situ) PMID:15567717; (TS22, RNA in situ) PMID:14681479; 3 more
- Hipk2: (TS22, RNA in situ) PMID:14681479
- Pkdcc: (TS22, knock-in reporter) PMID:19465597
- Entpd6 (ectonucleoside triphosphate diphosphohydrolase 6): (TS22, RNA in situ) PMID:14681479
- Mthfd2: (TS22, RNA in situ) PMID:14681479
- Wdr86: (TS22, RNA in situ) PMID:34321999
- Pole2: (TS22, RNA in situ) PMID:14681479; (TS22, RNA in situ) PMID:34321999
- Ctsc: (TS28, RNA in situ) PMID:16602821
- Rsrp1: (TS28, RNA in situ) PMID:16602821
- Eif2b1: (TS28, RNA in situ) PMID:16602821
- Ctnna1: (TS22, RNA in situ) PMID:14681479; (TS23, immunohistochemistry) PMID:8174789
- Hyls1: (TS23, RNA in situ) PMID:15843405
- Cacna1g: (TS28, RNA in situ) PMID:16602821
- Cysltr1: (TS28, RNA in situ) PMID:16602821
- Tm7sf3: (TS22, RNA in situ) PMID:14681479
- Ctps2 (cytidine 5'-triphosphate synthase 2): (TS22, RNA in situ) PMID:14681479
- Lpl (lipoprotein lipase): (TS22, RNA in situ) PMID:14681479
- Chrna3: (TS28, RNA in situ) PMID:16602821
- Gsn: (TS22, RNA in situ) PMID:14681479; (TS28, RNA in situ) PMID:16602821
- Sfrp1: (TS28, RNA in situ) PMID:16602821; (TS22, RNA in situ) PMID:34321999; 1 more
- Pkd2: (TS28, RNA in situ) PMID:16602821
- Art1: (TS22, RNA in situ) PMID:14681479
- Slc4a3: (TS23, RNA in situ) PMID:21267068
- F2rl3: (TS28, RNA in situ) PMID:16602821
- Sdha: (TS22, RNA in situ) PMID:14681479
- Ripk4: (TS22, RNA in situ) PMID:12466854
- Ccnd3: (TS28, RNA in situ) PMID:16602821
- Pcna: (TS23, immunohistochemistry) PMID:27596508
- Epha8: (TS28, RNA in situ) PMID:16602821
- Tlx3: (TS28, RNA in situ) PMID:16602821
- Efnb2: (TS28, RNA in situ) PMID:16602821
- Chst11 (carbohydrate sulfotransferase 11): (TS22, RNA in situ) PMID:14681479
- Prim2: (TS22, RNA in situ) PMID:14681479
- Kcne2: (TS24, RNA in situ) PMID:15226823; (TS23, RNA in situ) PMID:21267068; 4 more
- Smim11: (TS22, RNA in situ) PMID:14681479; (TS22, RNA in situ) PMID:12466854
- Uqcrh: (TS22, RNA in situ) PMID:14681479
- Ptpn5: (TS28, RNA in situ) PMID:16602821
- Hgd: (TS22, RNA in situ) PMID:14681479
- Anxa1: (TS28, RNA in situ) PMID:16602821
- Agt: (TS28, RNA in situ) PMID:16602821
- Slc7a8: (TS22, RNA in situ) PMID:14681479; (TS28, knock-in reporter)
- Jam2 (junction adhesion molecule 2): (TS22, RNA in situ) PMID:14681479
- Dnm2: (TS28, RNA in situ) PMID:16602821
- Ca12: (TS28, RNA in situ) PMID:16602821; (TS20, immunohistochemistry) PMID:16719910; 5 more
- Sstr2: (TS28, RNA in situ) PMID:16602821
- Ca11: (TS28, immunohistochemistry) PMID:12531530
- Glud1: (TS28, RNA in situ) PMID:16602821
- Impa1: (TS22, RNA in situ) PMID:14681479
- Mcidas: (TS20, RT-PCR) PMID:26882546; (TS22, RT-PCR) PMID:26882546; 4 more
- Syncrip: (TS22, RNA in situ) PMID:14681479
- Spag9: (TS28, RNA in situ) PMID:16602821
- Hes6: (TS28, RNA in situ) PMID:16602821
- Eno2: (TS28, RNA in situ) PMID:16602821; (TS22, RNA in situ) PMID:14681479
- Arf6: (TS28, RNA in situ) PMID:16602821
- Ddx3x (DEAD box helicase 3, X-linked): (TS22, RNA in situ) PMID:14681479; (TS28, RNA in situ) PMID:8948440
- Medag: (TS28, RNA in situ) PMID:16602821
- Dnal4: (TS28, RNA in situ) PMID:16602821
- Mrpl15: (TS28, RNA in situ) PMID:16602821
- Lamc2: (TS20, immunohistochemistry) PMID:8081888; (TS28, immunohistochemistry) PMID:8081888; 3 more
- Gnpat: (TS22, RNA in situ) PMID:14681479
- Tacr3: (TS22, RNA in situ) PMID:14681479
- Mecom: (TS22, RNA in situ) PMID:14681479
- Tug1: (TS22, knock-in reporter) PMID:26034286
- Ca14: (TS22, RNA in situ) PMID:14681479; (TS22, RNA in situ) PMID:17626619
- Cntn4: (TS28, RNA in situ) PMID:16602821
- Rala: (TS20, RNA in situ) PMID:11025226; (TS22, RNA in situ) PMID:11025226; 1 more
- Cpsf4l: (TS28, RNA in situ) PMID:16602821

Further genes annotated to more specific terms (207):
1700003E16Rik, Agbl4, Ager, Aif1, Ak9, Alk, Amer1, Amer2, Amer3, Aoc3, Arglu1, Arhgap24, Armc2, Atp11c, Baiap2l1, Bbs9, Bphl, Brme1, Bsg, C1qtnf5, Cacna1d, Cacng4, Casp7, Cav1, Ccdc141,
Ccdc180, Ccdc30, Ccdc40, Ccdc60, Ccn4, Ccno, Cd82, Cdc40, Cdh26, Cep126, Cep152, Cfap263, Cfap43, Cfap44, Cfap45, Cfap65, Cfap70, Cfap91, Chmp1a, Clec10a, Clec14a, Coil, Col1a1, Col1a2, Col6a2,
Col6a3, Col8a1, Cpne2, Crocc, Cx3cr1, Cxcr2, Cyb561, D430018E03Rik, Dmrt3, Dnah12, Dnah6, Dnah9, Dnai3, Dnai4, Dnaja4, Drc1, Drc2, Drc3, Drc7, Dscam, Dtl, Dynlt3, Ecm2, Efhb, Eno4,
Epb41l4a, Fam124b, Fam161a, Fam167a, Fam243, Fam3c, Fam81a, Fam81b, Fezf1, Firre, Frmpd4, Fxyd1, Grb10, Hfe, Hipk1, Hsp90aa1, Htra1, Hus1, Hydin, Ift122, Igsf1, Igsf5, Iqcg, Iqgap1, Kank1,
Kdf1, Kif27, Kif6, Kif9, Lama5, Lgals3bp, Lgmn, Lrrc34, Lrrc46, Lrrc51, Maf, Map3k19, Mdfic, Mib2, Mir34b, Mir34c, Mir448, Mir449b, Mir449c, Mlf1, Mllt3, Mospd1, Mrps18c, Mrps6, Mstn,
Msx2, Mtch1, Mxd3, Myo5b, Nbl1, Nek5, Nsun7, Nt5dc2, Odr4, Oscp1, Pbxip1, Pcolce2, Pde6c, Pdgfa, Pdlim5, Phactr2, Plac9, Plekha4, Plekhg3, Plin3, Plxdc2, Ppp1r42, Ppp1r9a, Prr32, Ptpra,
Pwwp3b, Rarb, Rarg, Rd3, Rr562, Rr563, Rsph3a, Rsph3b, Rsph4a, Rsph9, Rspo2, S100a4, Saxo2, Sema3f, Serhl, Serpinb1a, Serpinb1b, Sh3d19, Slc24a5, Slc29a4, Slc2a1, Slc5a6, Slit3, Smim5, Snai1,
Sod3, Spa17, Syt9, Tctn3, Tead1, Tekt1, Tekt4, Timp2, Tinagl1, Tmem138, Tmem254, Tmem72, Tnfaip8, Tor3a, Tpd52l1, Trf, Trp73, Tsnaxip1, Ttc12, Ttc29, Ttll5, Usp32, Vezf1, Vhl, Wdpcp,
Wdr90, Wfikkn2, Wls, Wnt5a, Ybx1, Zfp579, Zfp62
